Phenotype: decreased conjugation frequency
Species: Schizosaccharomyces pombe
Database: PomBase single-locus phenotype annotations
Description: A cell population phenotype in which a smaller than normal proportion of cells in the population undergoes conjugation.
Identifier: FYPO:0000303
Synonyms: decreased mating frequency; decreased occurrence of mating; reduced conjugation frequency
Parent terms: is a cell population phenotype; is a abnormal phenotype
Child terms with annotated genes: decreased frequency of conjugation with h+ cells (1); decreased frequency of conjugation with h- cells (2); decreased frequency of conjugation with non-sister cells (1)

Genes whose perturbation gives this phenotype (58):
- amk2 (serine/threonine protein kinase AMPK (beta) regulatory subunit Amk2): amk2delta (deletion, microscopy) PMID:22375066
- atf1 (Atf-CREB family transcription factor Atf1): atf1::ura4 (disruption, cell growth assay) PMID:9135083; atf1delta (deletion, Other) PMID:11129048
- atg1 (autophagy serine/threonine protein kinase Atg1): atg1delta (deletion, microscopy) PMID:19778961
- atg12 (autophagy-associated ubiquitin-like modifier Atg12): atg12delta (deletion, microscopy) PMID:24727291; atg12delta (deletion, microscopy) PMID:19778961
- byr2 (MAP kinase kinase kinase Byr2): byr2-FBS-10 (amino_acid_mutation, Not assayed or wild type, cell growth assay) PMID:8816472
- byr3 (translational activator, zf-CCHC type zinc finger protein): byr3delta (deletion, microscopy) PMID:1515675
- cbp1 (ARS-binding protein Cbp1): cbp1delta (deletion, microscopy) PMID:9024682
- cbs2 (protein kinase activator): cbs2delta (deletion, microscopy) PMID:22375066
- cdc42 (Rho family GTPase Cdc42): cdc42-T17N (amino_acid_mutation, Overexpression, microscopy) PMID:7923372; cdc42+ (wild_type, Overexpression, microscopy) PMID:7923372
- cig2 (G1/S-specific B-type cyclin Cig2): nmt1-cig2-III (unknown, Overexpression, microscopy) PMID:10725227
- crm1 (karyopherin/importin beta family nuclear export signal receptor Crm1): caf2-3 (unknown, Not assayed or wild type, cell growth assay) PMID:9211790
- cyp9 (cyclophilin family peptidyl-prolyl cis-trans isomerase Cyp9): cyp9delta (deletion, microscopy) PMID:24727291
- end4 (clathrin adaptor End4): end4delta (deletion, microscopy) PMID:15300681
- epe1 (Jmjc domain-containing protein Epe1): epe1delta (deletion, microscopy) PMID:28600551
- esc1 (transcription factor Esc1): esc1delta (deletion, microscopy) PMID:8381348
- fhl1 (DNA-binding forkhead transcription factor for ribosomal proteins Fhl1): fhl1delta (deletion, microscopy) PMID:18059475
- fkh2 (DNA-binding forkhead transcription factor Fkh2): fkh2-T314E (amino_acid_mutation, Not assayed or wild type, cell growth assay) PMID:18059475; fkh2-S462E (amino_acid_mutation, Not assayed or wild type, cell growth assay) PMID:18059475; fkh2delta (deletion, Other direct assay) PMID:15777722; 2 more
- fus1 (formin Fus1): fus1deltaFH2 (partial_amino_acid_deletion, Not assayed or wild type, Other) PMID:9606213; fus1deltaFH3 (partial_amino_acid_deletion, Not assayed or wild type, Other) PMID:9606213; fus1deltaFH1 (partial_amino_acid_deletion, Not assayed or wild type, Other) PMID:9606213
- gap1 (GTPase-activating protein Gap1): gap1delta (deletion, microscopy) PMID:27020743
- hba1 (Ran GTPase-binding protein Hba1): caf1-21 (partial_amino_acid_deletion, Not assayed or wild type, cell growth assay) PMID:9211790
- lsc1 (Lsk1 associated cyclin): lsc1delta (deletion, microscopy) PMID:22144909
- lsg1 (Lsk1 complex gamma subunit lsg1): lsg1delta (deletion, microscopy) PMID:22144909
- lsk1 (P-TEFb-associated cyclin-dependent protein kinase Lsk1): lsk1delta (deletion, microscopy) PMID:22144909
- mam4 (protein-S isoprenylcysteine O-methyltransferase Mam4): mam4delta (deletion, microscopy) PMID:9032282
- mei4 (DNA-binding forkhead transcription factor, meiotic Mei4): mei4delta (deletion, cell growth assay) PMID:18059475
- mip1 (WD repeat-containing protein): mip1-15 (partial_amino_acid_deletion, Overexpression, microscopy) PMID:10648609
- mmd1 (deoxyhypusine hydroxylase): mmd1delta (deletion, microscopy) PMID:24727291
- mmi1 (YTH family RNA-binding protein Mmi1): mmi1-R351E (amino_acid_mutation, Not assayed or wild type, microscopy) PMID:28765164; mmi1delta (deletion, microscopy) PMID:28765164; mmi1-R381E (amino_acid_mutation, Not assayed or wild type, microscopy) PMID:28765164
- nam1 (ncRNA): nam1-1 (nucleotide_mutation, Not assayed or wild type, microscopy) PMID:28765164
- pac1 (double-strand-specific ribonuclease Pac1): pac1+ (wild_type, Overexpression, cell growth assay) PMID:1989884
- pfd5 (prefoldin subunit 5): pfd5delta (deletion, cell growth assay) PMID:11683500; bob1+ (wild_type, Overexpression, cell growth assay) PMID:11683500
- pmk1 (MAP kinase Pmk1): pmk1delta (deletion, cell growth assay) PMID:9135147
- ppp16 (acylpeptide hydrolase): ppp16delta (deletion, microscopy) PMID:24727291
- prm1 (conjugation protein Prm1): prm1delta (deletion, microscopy) PMID:24727291
- ras1 (GTPase Ras1): ras1-val17 (amino_acid_mutation, Not assayed or wild type, microscopy) PMID:1883874; ras1-D59T (amino_acid_mutation, Not assayed or wild type, cell growth assay) PMID:3042386
- rcd1 (CCR4-NOT complex subunit Rcd1): rcd1delta (deletion, microscopy) PMID:9447985
- red5 (zinc finger CCCH domain-containing protein): red5-2 (amino_acid_mutation, Not assayed or wild type, microscopy) PMID:23658229
- rpb1 (DNA-directed RNA polymerase II subunit Rpb1): rpb1-CTD-S2A(r1-r12)delta(r13-r29) (amino_acid_deletion_and_mutation, Not assayed or wild type, microscopy) PMID:22144909
- ryh1 (Rab family GTPase Ryh1): ryh1delta (deletion, cell growth assay) PMID:9748434
- scd2 (Cdc42 GTPase complex scaffold subunit Scd2): ral3-mutant (unknown, Not assayed or wild type, cell growth assay) PMID:3071741
- spk1 (MAP kinase Spk1): spk1+ (wild_type, Overexpression, microscopy) PMID:8413241
- SPOM_SPBC146.02 (uncharacterized protein): SPBC146.02delta (deletion, microscopy) PMID:24727291
- SPOM_SPBC18E5.08 (N-acetyltransferase): SPBC18E5.08delta (deletion, microscopy) PMID:24727291
- ssp1 (calcium/calmodulin-dependent (CaMKK) protein kinase Ssp1): ssp1delta (deletion, microscopy) PMID:28600551; ssp1delta (deletion, microscopy) PMID:22375066
- ssp2 (AMP-activated serine/threonine-protein kinase catalytic subunit Ssp2): ssp2-T189A (amino_acid_mutation, Not assayed or wild type, microscopy) PMID:22375066; ssp2delta (deletion, microscopy) PMID:28600551; ssp2delta (deletion, microscopy) PMID:22375066
- ste11 (DNA-binding transcription factor Ste11): ste11-promoter(deltaFLEX1) (partial_nucleotide_deletion, Not assayed or wild type, microscopy) PMID:18059475; ste11+ (wild_type, Overexpression, microscopy) PMID:22144909
- ste7 (meiosis specific arrestin family membrane adaptor Ste7): ste7-111 (unknown, Not assayed or wild type, cell growth assay) PMID:10835379
- sty1 (mitogen-activated protein kinase Sty1): sty1delta (deletion, microscopy) PMID:10428959
- sxa1 (aspartic protease Sxa1): sxa1-454 (unknown, Not assayed or wild type, microscopy) PMID:1549128
- sxa2 (serine carboxypeptidase Sxa2): sxa2delta (deletion, microscopy) PMID:27020743; sxa2-563 (partial_amino_acid_deletion, Not assayed or wild type, microscopy) PMID:1549128
- thi1 (DNA-binding transcription factor Thi1): thi1delta (deletion, microscopy) PMID:16874521
- thi5 (DNA-binding transcription factor Thi5): thi5+ (wild_type, Overexpression, microscopy) PMID:16874521
- tsc1 (Rheb GAP, hamartin Tsc1): tsc1delta (deletion, microscopy) PMID:12136010
- tsc2 (Rheb GAP, tuberin Tsc2): tsc2delta (deletion, microscopy) PMID:12136010
- wis1 (mitogen-activated protein kinase kinase Wis1): wis1delta (deletion, microscopy) PMID:8832415
- yam8 (plasma membrane stretch-activated calcium ion channel Yam8): yam8delta (deletion, cell growth assay) PMID:11016847; ehs1-1 (amino_acid_mutation, Not assayed or wild type, cell growth assay) PMID:11016847
- ypt7 (GTPase Ypt7): ypt7delta (deletion, microscopy) PMID:15300681
- zfs1 (zinc finger protein): zfs1-H351I,H389I (amino_acid_mutation, Not assayed or wild type, microscopy) PMID:8534915; zfs1-H389I (amino_acid_mutation, Not assayed or wild type, microscopy) PMID:8534915; zfs1delta (deletion, microscopy) PMID:8534915; 1 more

Further genes annotated to more specific terms (2):
map4, rga3
